Organism: Canis lupus familiaris
Source: Gene Ontology annotations
Aspect: molecular function
Evidence codes: IEA electronic annotation

Genes annotated directly (1):
- GRHPR: enables, IEA

GO term: glyoxylate reductase activity
Catalysis of the reaction: glycolate + NAD(P)+ = glyoxylate + NAD(P)H.
Identifier: GO:0106345
Parent terms: is a oxidoreductase activity, acting on the CH-OH group of donors, NAD or NADP as acceptor
Child terms with annotated genes: glyoxylate reductase (NADPH) activity (1)
